# MYB70 binding targets (part 2 of 2)

Organism: Arabidopsis thaliana
Source: Plant Cistrome DAP-seq (O'Malley et al. 2016)
Assay: DAP-seq on native, methylated leaf genomic DNA
Peaks: 11564
Target rule: peak summit from 1,000 bp upstream to 200 bp downstream of the gene start

Genes with a peak near their start, continued:
AT2G30430, AT1G08900, MIR774a, AT5G60980, AT3G04220, AT4G26410, ILR1, AT4G39470, APRR4, BAG5, IP5PI, AT3G04490, AT3G02650, AT5G04170, AT3G57720, AT1G72420, NRPA2, sks8, EIN4, POLA2, AT4G26790, AT3G15578, KCS10, AT2G33390, AT2G39782,
SAMC1, AT1G11340, AT3G13435, AT1G11710, FLA20, RPI2, AT1G30814, AT5G11650, AT2G32430, AT5G39230, CLS, AT1G74240, AT3G26922, AT5G23900, LrgB, AT5G37870, scpl29, AT3G59440, AT1G15740, AT1G04880, AT5G14730, AT5G41850, CYP71A15, GSTU3, AT2G25270,
AT4G00695, AT4G28000, EIF4G, TI1, AT4G19191, AT2G37555, AT1G67670, AT2G29820, RTFL15, AT4G03370, HAP2, AT2G21237, AT4G10220, AT5G64572, AT1G09870, AT1G51410, AT2G14045, FRB1, RSH3, AT2G43250, AtSec20, AT5G39730, AT1G72530, CAB1, AT5G24340,
AT4G30470, CGA1, AT1G73970, AT5G60710, AT2G23690, AT5G03100, OFP15, AT5G17460, AT5G53420, GH9B7, PnsL3, DUF2, AT1G70640, WLIM1, HMG, VPS46.1, AT1G48315, MYB20, GK-1, UGP2, UKL2, AT4G30990, AT4G18400, RLM1, AT1G70950,
AT3G44970, AT4G38690, AT5G44920, AT3G28310, AT3G25795, AT5G48560, AT1G78450, AT1G20880, PGM2, TPS02, AT1G03502, AT5G16100, WDR5b, AT5G16810, AT5G27010, AT3G28260, AT1G26620, AT5G08300, GLE1, AT2G05920, EXPB1, AMSH3, TT4, UBP19, AT4G05360,
AT1G61795, AT1G53050, AT1G63730, AT1G67430, AT2G30300, AT1G73050, AT2G18876, HSK, PRP40B, AT3G50650, AT5G60548, CXE18, AT5G44300, AT2G35345, AT5G58740, AT1G20540, AT5G38610, AT4G28990, AT1G64628, MIR166f, AT1G21540, AT4G13030, PFK4, AAC1, PPR2,
AT5G08180, PHT1;1, SHM1, CCB3, AT1G03935, AT2G01680, AT3G29633, AT5G64790, AT1G21930, SVL2, AT2G18310, AT2G22610, AT3G61117, AT5G65900, AT4G13450, AT1G34770, APG7, AT4G11940, AT5G24080, AT3G51370, NRAMP5, AT5G54660, AT1G66910, CRK25, AT3G55180,
AT3G63320, AT3G62350, AT2G38365, AT1G71760, AT5G49600, AT5G45880, TFL1, AT2G29590, ADF4, TUB2, AT1G05450, AT1G22980, BGLU45, MYB70, AT1G18990, MAB1, PIP1;5, AT4G28370, HCF152, WLIM2a, AT5G13920, AT2G22600, AT1G76600, AT1G30670, AT5G62400,
AT2G23160, HK5, AT3G46350, BTI2, RHD3, AT1G16650, AT3G19920, AT5G01300, AT4G01575, AT5G64395, SDG37, AT4G22485, AT5G41170, AT1G28250, AT3G18460, AT4G24026, AT3G49668, AT5G59210, NRPB7, AT2G04046, AUR3, AT1G78520, AT2G40004, AT1G65010, AT1G17450,
AT4G05030, PTAC14, AT1G30580, LCR61, AT1G31920, AT1G76630, AT3G59490, AT2G14870, AT1G19690, AT1G28860, AT5G12950, PROPEP6, UGT73B1, AT3G20930, AT1G62850, AT2G38890, AT5G32613, RABH1e, AT5G64400, AT5G54062, AT1G75210, AT2G22160, GSTU7, AT3G12170, GSL12,
CKI1, UMAMIT8, HHP2, AT1G19715, AT5G27980, AT4G02010, AT3G07580, SEN2, AT5G12060, ATXR6, ALE2, XXT5, RGF7, AT4G01230, AT2G30530, AT4G36600, AT3G17230, AT3G60780, GAMT1, SUVR4, ORG4, AT4G27595, AT2G40660, ATSPO11-1, AT1G34418,
AT1G64255, DGK4, AT1G30300, AT1G29790, PFK3, AT1G67570, AT4G32950, AT1G35780, AT1G78420, GRIK2, AT5G49200, AT1G08110, AT1G24575, AT4G26582, AT5G35995, ACOS5, AT3G22870, AT1G78310, AT1G47900, AT3G18295, HEME1, AT3G30370, AT3G47840, AT3G50180, UGT72E2,
OPT9, AT1G54420, AT1G67530, PKS2, AT1G73760, ABCG32, CSK, AT1G42480, GEX2, AT3G10040, AT2G38780, AT5G12120, AT2G34190, AT5G52760, FAF2, ETG1, AT1G13460, MTP11, AT4G18060, OVA2, AT4G14100, AT1G61590, AT1G53645, TAP46, UMAMIT29,
AT1G12230, AT5G52190, EOL2, AT2G44578, TET16, ABCG21, IMS2, PDE149, AT5G43520, AT4G09130, AT3G62790, TSA1, AT2G32885, FAB1D, AT5G39493, AT4G18810, NAC085, AT4G13245, ELF9, RABH1a, AT2G44700, CRK34, AT4G21770, AT1G07476, JAZ6,
RBL10, AT1G16025, AT3G56750, AT2G13422, AT2G14860, LCR20, LOG8, AT4G36970, NDT2, AT2G38330, AT5G53740, AT5G11620, AT3G51660, CNBT1, AT2G03040, MAPKKK14, AT5G19290, AT1G26490, AT4G21630, ATOZI1, AT3G48540, FKBP13, AGL72, GLR2.8, GLB1,
UGE5, AT5G08250, AT3G57840, AT5G65540, AT3G22920, AT5G62240, BFN1, CBL2, LIG6, AT5G64540, AT4G30380, AT2G24280, AT3G26930, CYCP4;2, HVA22A, AT5G06970, GLX2-1, AT5G35735, HVA22E, AT5G54210, AT1G64020, BCE2, AT1G32920, SD1-29, AT5G39600,
AT2G13665, TOC75-IV, WRKY40, AT5G19120, AT5G58930, CCoAOMT1, AT5G14450, MOD1, AT1G02760, LURE1.1, QRT3, AT2G24830, TUA3, AT4G03260, GGP3, AT5G37310, AT2G33255, EMB1006, ACLB-2, MEE27, MCM9, AT2G17540, ATCSA-1, UBQ10, Mfl1,
AT3G02420, GSTL2, MMP, AT3G15570, WRKY25, KDTA, FAP3, RS2Z32, AT4G36610, AT1G50590, AT3G48570, AT1G05150, AT5G03620, AT3G49150, AT3G51230, THI2.1, SLD5, WIT2, RECQSIM, AT3G22260, AT1G45110, AT1G06550, PFI, AT3G58110, FRS9,
AT4G18440, AT1G48840, AT1G12665, SKIP, AT4G02655, GR-RBP2, RALFL27, AT3G09505, AT1G21928, IREG3, AT1G76910, MTPB1, LTA2, RLP3, PLP1, AT5G05240, AT2G33280, GSA1, AT1G62270, CPSF30, AT2G37810, AT4G31360, AT4G14345, AT5G25270, MGT1,
AT3G11950, AT2G25185, AT4G37230, AT1G14890, IGPD, AT2G37160, AT3G06778, FUT12, TBL21, SIP2, ING1, AT5G42840, AT1G79010, AT5G11820, PROT2, AT1G68420, AT3G50845, LCR56, RRP41, HTB11, AT1G26520, AT4G23820, AT1G67910, AT4G14810, AT3G29330,
AT4G08510, VPS35A, GR, PyrD, AT1G26761, AT5G56410, AT4G18940, AT1G51355, OBE1, SERAT1;1, MAP1B, TTN5, AT3G18210, AT2G43745, AT3G62190, AT1G22610, AT4G37608, XRN4, AT4G28690, AT1G07190, AT1G73920, BR6OX2, SDG29, AT3G13480, MDAR1,
AT4G28460, ALMT12, EXPA9, IAA12, AT2G32785, AGP19, AT5G04860, AT4G23500, FdC1, AT4G16470, IDD4, AT5G14530, AT1G76880, AT3G24150, FLA14, TAC1, ABS2, CYC1BAT, AT5G13810, PP2-B11, AT5G25010, BMY2, RTFL7, AT2G39670, AT1G51210,
AT5G58540, AT4G11040, iqd15, GRF7, AT1G13635, EMB1241, GLYR1, AT1G67035, TBL20, TPX2, SAUR36, LOS2, AT3G52285, AT5G01850, TPR2, PnsB5, AT4G36530, AT3G12540, CPK27, AT3G53390, DPMS2, PXY, UF3GT, EIR1, AT1G18745,
AT3G50780, AT4G00580, AT1G59790, AT4G20830, AT2G39725, SPPA, SMC6A, CRK23, AT2G37585, AT3G45670, PDX1.2, AT3G17365, AT1G73090, DEG9, AT5G15740, FBP7, UPL1, AT4G09060, AT5G04160, AT5G56690, AT4G26980, AT2G33370, SNOR105, AT2G23755, AT2G16955,
AT4G05136, AT3G14452, AT5G41860, CK1, AT4G32060, NAK, AT3G47836, AT4G33970, RPT2b, AT3G62070, AT2G40480, AT5G02090, AT5G11430, AT5G38910, MBR1, AT1G23890, AT5G54067, AT3G44870, CRCK2, AT3G27400, AT2G02515, S1P, BGLU21, AT2G44760, LAG1,
AT4G25090, PR-1-LIKE, ROPGEF6, AT2G16380, ABCG18, AT3G19440, AT2G42320, AT1G52342, CUL4, AT1G06610, AT3G41979, STP6, AT3G42725, AT1G73602, AT4G05150, AT5G52970, AT4G30900, MYB33, AT3G45710, AT2G36295, AO4, APRL5, AT5G03010, BIOF, AT1G52620,
AT4G18690, AT5G08075, REV3, AT2G28870, AT3G61810, AT5G05310, NPSN12, AT5G25820, CYCD4;1, AT2G28920, PI-4KBETA2, AT4G03450, AT3G49820, HPT1, HTB2, SRD2, AT4G20250, AT1G59453, AT4G29110, TUB8, CBL8, AT5G17847, SCRL12, AT4G39600, PMP22,
AT3G47660, bZIP44, AT1G58060, LTPG1, AT3G14431, AT3G44850, AT3G18291, AT2G35840, AT5G47306, AT5G01120, AT1G53550, AT1G33230, LRB1, AT5G43695, AT5G65580, AT3G45638, AT1G47497, RTFL8, AAP7, AT1G79190, RAN4, AT3G61370, BTI3, AT1G09260, AT3G42550,
AT2G42270, PEPR1, AT5G40690, FUT6, PNT1, AT1G51310, GSK1, APY2, AT2G04570, AT1G58245, AT5G37410, AT4G16610, SVB, AT4G22250, MYBR1, MGT4, AT1G11230, AT3G02190, CSLE1, AT5G38040, AT2G39620, AT5G49050, SKIP1, AT2G41610, AT2G41670,
AT5G07490, AT5G26080, CHX19, CPSRP54, AT5G56745, AT4G39952, AT1G14820, AT3G21530, AT4G13885, AT1G04230, KCS16, NF-YB2, AT3G18450, EID1, AT2G28710, AT4G10860, AT5G04045, AT4G05590, RHC2A, AT3G11591, AT5G44900, SK3, AT2G15630, AT4G13130, AT3G52905,
SWI3C, ATSTE14B, AT5G19590, ACS7, AT5G65180, NF-YC11, AT1G01210, ECHIA, AT3G07440, AT2G40116, Toc90, BGAL17, HTA7, AOX1A, GRP14, PG2, AT2G05220, TBL12, AT2G20635, AT3G60340, bHLH11, AT1G23670, YY1, HIP1, AT2G03980,
AT4G14420, AT1G27435, AT1G13608, UBQ9, AT1G71900, ZFHD1, TBL7, AT3G46850, AT2G43440, EMB2369, AT5G44490, AT5G05840, AT5G36240, AT4G24970, AT3G23245, AT5G40155, AT2G22905, AT5G01780, PERK4, CYP721A1, AT1G15830, AT2G03250, AT5G19940, AT2G45403, AT1G11060,
AT3G10310, EXPA17, AT3G18760, CRK40, AT2G43235, AT2G44130, EMB976, AGO2, AHG11, AT4G22770, NSH3, AT4G14200, ATSAC1B, AT1G20220, KCO3, AT1G75670, CYP38, UBC25, AT1G11020, AT2G24480, AT4G11290, DAN1, AT3G55646, AT5G08060, AT5G23930,
AT2G43220, AT3G18180, PUB39, AT2G04080, BXL2, SYP131, GH9A3, AT3G24610, AT2G28220, GAE6, AT4G26830, AT1G21990, SIS, AT5G40630, RbcX1, AT3G01311, MIR823, AT5G48360, SOS3, AT5G47400, FRO1, AT1G26500, XT1, CSN6A, AT5G27890,
AT3G29797, AT1G48440, HSFB3, RPL21C, AT1G78250, AT1G01250, EHD1, AT4G23390, AT4G27720, AT4G11310, AT5G07170, AT2G44310, SOS1, AIR9, MGH3, AT5G23600, AT3G07340, HVA22J, AT2G33190, AT5G62550, AT5G56100, AT5G23903, AT5G41140, AT2G17030, RALFL4,
AT3G03130, AT3G15548, AT5G46990, AT5G22820, AT3G22000, AT3G55390, CPL3, AT3G50860, KUP11, RID2, AT1G62120, AT2G43138, CAD9, AT3G20010, AT4G02840, MYC4, AT4G23635, AT5G39330, AT1G31410, CDT1B, AT5G19250, AT5G55670, AT1G12310, AT4G30000, AT2G17710,
AT3G18150, AT1G05770, AT4G36580, AT1G44970, AT5G26700, GPAT7, NIP4;2, AT3G60320, AT4G40085, AT2G02730, LpxK, AT5G15880, AT2G44530, AT1G19840, PDF1.2, AT2G43090, AT1G02550, AT5G15420, AT3G57850, AT4G10507, SOUL-1, WIP2, CAT2, AT5G62560, AT3G01060,
AT2G24692, KCS18, MUB6, AT1G15840, CHLI2, AT4G21580, AT3G52800, EMB3144, HCF164, AT2G44230, AT4G26490, AT5G39850, AT3G12430, AT4G28670, AT2G02026, AT1G04810, AT4G29650, UBC7, AT1G28680, AT4G33080, EXT13, GASA4, AT5G37280, AT5G66607, SHB,
GUS2, AT5G45650, AT4G22214, AT1G27030, ACLA-1, SPIK, AT3G05250, MAML-4, AT4G06744, OEP80, NAC2, MHK, AT1G01453, AT1G65870, AT1G77770, AT4G26670, AT2G40560, APY1, AT4G28450, AT3G61800, AT2G03130, AT1G11990, AT1G16320, OXP1, AT3G01435,
AT5G40790, AT3G45810, AT5G26090, RPA, DAW1, AT2G44660, DGK7, AT1G55770, AT4G32190, AT2G04810, AT4G05220, AT5G09800, AT3G23460, TUB3, AT1G31730, AT3G04360, AT4G14090, AT4G26675, AT1G71420, ABCG28, LBD25, AT3G51540, AT1G05860, AT3G05100, AT3G11320,
AT5G17250, AT1G28815, AT2G43137, EXPA8, AT5G37920, AT3G16760, AT5G64250, AT1G16100, AT4G13960, AT1G14688, AT1G21510, LSH2, RGL1, VPS25, AT2G46375, AT3G06665, AT5G10150, AT2G37130, AT2G12900, AT1G66100, MYB92, AT4G29030, AT5G09630, AT2G28620, AT4G22592,
GH9B12, AT5G40640, SAM1, AGL31, AT5G41730, AT4G11175, AT3G10190, AT2G27229, AT1G27120, AT1G06620, AT3G28620, AT5G62140, AT5G02170, AT1G19110, AT1G19490, AT5G01210, AT1G54240, AT1G48450, AT3G49725, AT2G04620, PFA-DSP1, AT5G18730, APL1, BAT1, AT4G11100,
AT1G66480, AT2G24834, AT4G08351, AT5G51840, AT2G43720, ELF4-L3, AT3G60961, AT5G24050, AT5G65400, BASL, AT2G05812, AT1G75891, TBL2, PDF1A, CRF6, AT4G27570, SYP132, AT4G21323, AT2G25430, AT4G16230, RPL9, AT5G64460, AT5G10650, ABCA7, AT5G07570,
AT5G51740, UBC2, AT2G19680, DMP7, MORF9, AT5G17900, PAP23, AGT3, AT3G61678, AT2G24696, AT1G30090, BEN1, ERF12, AT5G20950, LCR1, VFB1, AT5G15060, AT2G31110, PUM16, CYP705A22, SIP1, AT5G36280, AT5G24620, SAUR9, AT3G55550,
AT1G62333, MAT3, AT5G38700, KAPP, AT5G19060, AT1G65570, YSL6, AT4G31810, FIO1, AT1G80970, AT5G13890, CSTF64, WOX12, PEX11D, AT1G66940, AT5G36930, AT1G34315, AT1G04480, AT1G73980, AT2G18860, AT3G42150, AT5G06330, AT5G65380, AT2G16005, AT1G10490,
AT3G05400, AT5G48460, AT5G15610, AT2G12461, AT5G49140, ORC5, AT1G11010, ABCI8, AT5G57700, ORP1D, AT4G05230, AT5G02520, AT1G01710, IMPA-1, NF-YC7, MIND, AT3G59660, AT1G80520, PDF2, CDA1, p24delta5, AT1G52910, FTM1, CER10, MIR168b,
AT2G03610, AMY3, KNAT7, BPC6, CINV2, AT1G04840, emb2458, AT5G01075, ABCG4, AT5G16700, DAZ3, AT4G18490, KEA3, AT5G63150, AT4G32930, AT3G23310, AT1G75360, AT5G13240, AT5G47700, AT5G38100, AT4G35720, AT5G64850, AT5G25520, AT3G19630, FRO4,
AT1G67855, WRKY43, AT1G27530, SWEET1, AT5G22730, AT2G37020, AT2G24460, AT3G21000, PELPK2, AT2G21430, AT4G22630, AT1G22885, DHAR1, AT2G28940, PGR5, AT1G77960, ADF3, AT3G15710, AT5G27340, AT3G43520, AT1G04330, WRKY2, UMAMIT21, PIRL3, AT2G20110,
AT5G45095, AT1G67590, CYCP4;1, AT5G62730, AT3G46410, AT2G45670, AT1G29850, CML42, AT3G50685, AT5G23360, TIP5;1, AT3G60805, AT2G46787, AT1G45332, EMB2786, AT1G44920, AT3G50390, CYCD7;1, AT1G70000, AT5G66790, UBQ13, AT4G06676, AT5G64130, ACR7, HTA12,
AT3G15604, LCV1, AT5G24460, AT5G40150, AT2G41550, AT3G24490, TFIIS, AT5G47440, AT2G33850, FCA, AT5G46595, AT5G06550, AT3G24600, AT4G28260, AT2G25420, AT2G38480, ckl8, GSL8, AT5G26100, FKBP53, AT4G39795, AT2G28625, AT2G24960, CLPP4, AT5G24610,
AT5G05800, DRP5A, AT1G61780, AT5G55330, AT1G56540, AT5G58750, TET7, AT1G25370, AT5G37690, ELIP1, AT5G55131, TET9, AT4G40042, AT1G12340, AT2G19960, MRE11, AT1G68350, CCS, GPAT2, AT4G30150, AT2G28730, AT5G17590, AT1G06790, CLPB4, TET8,
DEG11, RPL23AA, AT3G60450, AT2G45870, PDE337, AT2G37480, AT2G41330, PHT1;8, AT3G05165, AT4G27790, AT1G04425, AT5G15175, TOPP7, STI, CIPK13, AT1G23450, AT5G12280, PUB22, OFP12, AT3G22030, AT1G61200, BASS2, SNRK2.5, AT1G04770, SYN4,
MIR171b, ATCS, GRL, AT3G07590, DAU2, APTX, AT1G02890, SNL6, AT2G15695, AT5G25230, EXO70D2, AT1G52990, AT2G36290, MBD8, AT5G12410, AT3G04990, AT4G00560, AT3G15860, CAM4, CPNIFS, MTK, WRKY35, AT3G52060, NOA1, AT3G50651,
AT1G22960, AT2G36470, AT4G35810, ORA47, IRX14-L, AT1G68080, DFC, AT2G17210, IAA8, AT4G21660, AT1G05205, KASI, AT5G01260, TRM17, AT5G42470, AT4G05350, AT3G18420, GRP18, ZAC, AT1G55365, RHD2, AT2G31018, AT5G01160, AT1G30590, MS3,
HB53, IRE1-1, AT3G59670, PSD3, PIP2;8, CML38, AT5G01430, HSP23.6-MITO, AT3G03370, LTO1, AT1G31840, OLEO4, AT2G41475, CPN20, AT4G08210, AT1G04800, AT3G48515, DRG1, HRD, SAMDC, AT1G12590, AT5G65535, AT3G57020, CYP71B7, AT4G22265,
AT4G39810, PUM3, Cand6, AGO1, AT2G27500, AT5G54130, PP2-A12, AT5G36300, AT5G53360, AT4G13780, SRS3, AT2G26050, AT2G38740, AT3G27210, AT3G22010, AT2G45600, AT4G30540, AT5G56075, AT1G78030, COX10, CNGC7, AT2G36980, AT2G34186, AT3G44450, AGO4,
VIM2, AT5G35570, AT4G17280, AT3G27410, AT3G10030, AT5G16220, AT3G02840, AT1G71690, NHD2, AT5G25510, AT1G08125, E2F3, AT1G03506, AT1G60010, AT5G15300, AT4G22940, AT1G30290, AT1G55090, AT1G76170, CYS2, AT2G37478, AT1G20470, AT4G26060, AT4G32050, ACA10,
AT5G49665, ALA3, AT5G25020, AT5G44320, NHL2, BT2, CPR1, CIP4, GUS3, AT4G21240, NTL8, AT5G01760, AT5G19230, AT1G55750, PIPK10, AT4G14240, AT1G55260, AT1G63230, AT4G13220, QUA3, NHX3, AT5G24240, AGAL1, AT4G30100, DOT3,
AT3G53190, MPK1, AT4G21780, MRN1, AT4G33120, AT2G20720, PMSR3, AT1G22550, AT4G02030, OASA1, PP2CA, AT5G54100, AT3G15480, EXO70D1, AT3G50505, NPC3, SUN1, NS1, GH9B8, ET2, AT1G58007, SNOR30, AT5G03830, ty2, FMO GS-OX4,
AT1G66180, AT4G14315, AT4G02410, AT5G42655, AT3G10250, AT4G20300, CGLD27, AT1G19380, AT1G19397, AT5G17090, LEA3, AT3G17626, AT3G60810, OHP2, AT1G21722, AT5G18755, AT3G53490, CYP72A8, VDAC1, ATS1, FRA1, AT3G11880, NUDX25, AT5G04690, AT3G56520,
AT1G30800, AT2G37070, AT5G52180, AT5G51830, AT1G47450, PRX52, PEX3-1, RS31, AT4G10730, DCI1, AT1G05780, MIPS3, pde194, AT2G47830, CYP705A5, AT5G38500, ABCF5, AT2G19220, AT4G18815, HMGA, AT1G64260, BLI, AT3G17430, AT3G46170, AT2G21960,
NAGS2, AT1G15730, PATL1, ROP9, TOPP1, GAUT14, IMPA-5, AT3G06180, ENODL16, PSK2, AT1G25240, AT1G29090, AT3G27425, PARP2, ABCG14, PMP, EXO70C2, SCRL20, SLP2, AT1G63630, GA20OX3, AT4G01935, AT3G09980, PDE320, AT3G24068,
AT5G14440, AT2G16870, CYP716A2, MAP18, AT5G52690, AT3G46810, AT4G15242, AT1G32530, NF-YB3, AT3G44170, AT3G24210, AT4G17245, AT3G02250, AT5G64780, AT1G11175, AT1G06148, IDN2, AT4G16960, GLR3.4, DET1, ZPR1, AT5G61540, AT3G55670, AT1G35510, AT5G15870,
AT2G19870, AT1G21010, HCD1, AT4G01930, CAM2, AT2G29030, AT3G45470, AT5G47530, AT1G34580, AT1G16635, ARP6, RR20, AT4G26680, bZIP42, AT5G40645, KCO6, ATN, AT4G01290, AT1G16020, MSL10, AT1G30080, AT1G75510, AT1G25400, AT3G14410, AT2G40110,
AT3G03430, FLS5, AT5G17350, ARSK1, AT3G02645, PMT6, CHX21, GASA5, SR45a, CER3, LNO1, AT1G75400, AT2G34740, DAF1, RABC2A, PA200, AT3G02280, AT4G08530, AGL99, UVR3, AT5G07020, SCL1, GLY1, SBP1, AT1G52860,
AT1G02060, ERF-1, AT4G10603, WNK10, CB5-B, UMAMIT1, CLE26, AT3G50420, AT4G14300, THY-1, AT4G11355, AT5G50910, MIR846, TET17, AGD8, AT4G11000, DFD, AT3G17080, AT3G13230, AT5G05050, UBC36, ACD11, AT1G32020, AT3G62220, AT5G48020,
AT3G61118, GN, AT4G13230, AT2G18600, AT4G13760, AT2G02498, AT3G03305, AT3G11160, AT5G52430, AT2G29770, NUC-L1, AT1G23710, RDR2, PUX4, ADT6, AT4G25030, LPPbeta, AT3G01430, CYP702A3, ROS4, WNK2, AT4G10950, AT3G44590, AT3G57890, LHCB4.2,
AT3G25910, AT1G04680, AT1G62130, WOX13, AT4G28652, AT3G22240, EMB1075, SDIR1, HSFA3, AT4G18920, JAZ5, AT5G45920, AT1G11110, AT1G13670, ICK1, AT1G14170, RBL5, AT4G37480, AT2G23270, APX5, AT3G06680, FC1, PAP24, C4H, AT1G06320,
UBP24, AT5G54780, HAM2, AT1G76010, AT3G29431, MEE18, GGH3, AT5G44590, AT3G12650, SUVH1, AT1G14580, AT3G24000, AT1G27160, AT1G74370, CYCA1;1, AT5G49152, ATRX, AT1G09245, AT3G52980, RS2Z33, AT5G47710, AGL77, AT3G27540, VHA-A1, AT1G29240,
XLG3, AT3G18190, AT3G11180, AT5G27770, VIM3, AT1G18265, COR413-PM2, AT1G77060, RGP1, AT1G25460, AT5G04320, AT1G54070, LpxD1, AT3G23420, AT3G44704, P58IPK, RMA3, PAP8, AT3G01960, EIF4E, TSB2, AT2G29430, AT3G48208, GGPS4, MSR1,
MBP2, AT3G25870, AT5G35690, ASF1B, GSTL3, ADS1, EXPB2, AT3G46210, AT4G03405, AT5G48335, AT5G66260, AT4G14815, MAP70-2, EDS5, AT3G13410, RMA1, AT5G32450, AT5G41950, TBL18, AT4G22390, AT5G24352, AT5G58900, AT3G55780, AT3G24850, PERK5,
AT1G62914, PPK1, AT5G03660, AT5G45360, IP5PII, MVD1, CDKC;1, AT1G65080, AT3G51360, AT1G23880, AT3G17070, RALFL8, DLAH, AT1G20040, AT2G41600, scpl37, RALFL29, OTP43, AT1G57660, ELC, MSP2, UMAMIT47, AT2G04700, AT5G48110, NRPB1,
CPC, AT4G33760, AT2G40020, AT1G33430, AT3G25880, YSL5, AT4G12917, AT5G51370, AT4G08555, AT1G15850, AT1G15385, AT4G15061, NFU4, AT1G68875, AT4G22753, LHCB6, AT1G52630, AT5G25080, CYP81K2, AT1G11360, AT5G59395, ENODL13, AT5G42220, AT2G32350, EMB3141,
AT1G78930, RALFL7, AT1G33811, RABA3, SDG35, AT4G19250, AT3G49050, AT1G57620, AT1G75600, AT5G28320, AT5G46310, AT1G08790, AT1G33470, AT1G80530, AT5G52490, AT5G37320, PAP11, AT3G51140, FAR7, CSLD5, AT4G17240, BAT5, AT2G37990, ACX6, GXM3,
AT1G03240, EXPA14, ECT7, AT3G56720, CYP702A2, AT2G25780, CPK18, AT1G80630, MIA40, AT1G80640, AT5G60350, AT5G51170, GTR2, AT3G57710, AT1G19880, YCF37, AT3G15040, AT1G70130, AT1G77620, AT4G33180, AT3G51120, AT1G11915, AT3G04960, AT5G22470, MGT6,
AT2G17990, AT1G46984, AT5G59760, AT3G22980, AT5G39220, MEE26, AT3G03920, HY5, KMS2, VAB1, RL5, CPL5, AT3G18310, TRP1, TIL1, ENODL9, NUDX1, KCS15, WRKY47, ORP3B, CIPK2, AT2G17036, OFP18, AT5G55980, AT3G22600,
AT1G78110, AGL52, AT1G11170, AT5G57270, MAF1, AT3G46880, AT5G52840, AT3G02890, GLTP1, AT3G45220, AT2G42900, AT4G23960, ERF13, AT1G73750, NF-YC4, AT3G59300, AT5G28040, AT1G05350, AT1G05170, AT5G53710, AT1G67390, EXPB3, AT5G53910, PANC, AT5G10560,
CYCA2;3, CPK31, AT3G26730, AGD11, ACP2, SDH5, AT5G65300, WRKY26, AT3G60260, ACT3, FLA12, CNGC4, AT4G28010, EDA18, XRN2, AT5G51900, AT3G60560, AT5G14720, AT3G16680, AT5G05598, AT1G77660, AT4G20350, AT4G23870, AT4G18070, AT4G12230,
AT1G44740, AT2G36680, ARF8, AT3G48420, TIFY7, AT1G34360, AT1G76980, AT1G29785, AT3G55140, AT2G30680, AT1G79160, AT1G14180, APX6, AT3G23650, OPT6, AT3G55170, AT3G50350, AT2G18465, AT4G32760, AT1G68526, CXIP4, AT5G50860, AT1G65990, AT5G07080, CPK5,
Cand7, AT1G65180, MYB61, HIR2, PAP12, AT2G24615, PRR5, ARF11, EGY1, AT2G24681, AT4G35510, TRXF1, AT2G37150, EXO70H7, PSBQ-2, AT3G49610, AT1G61960, MIR165b, AT2G28755, AT1G52450, AT2G15270, AT3G56420, CPK2, MGP4, MEF9,
TET14, MLP43, AT5G19930, TBL3, AT2G25010, AT5G34780, ACLA-2, LPP4, AT3G50570, AT1G12030, AT5G51930, AT5G40450, AT2G24140, AT5G07650, AT1G70650, AT1G22890, AT3G01230, AT3G28216, AT-HSFA7B, AT4G19980, AT3G02640, TMKL1, AT2G33550, APG5, MEF8S,
AT3G09200, AT4G29440

Family: MYB
Product: myb domain protein 70
GEO sample: GSM1925469
